# PD227908

Organism: Homo sapiens
Source: Probes & Drugs

Targets (4):
- MAPT (microtubule associated protein tau): biochemical pActivity 4.8
- RORC (RAR related orphan receptor C): biochemical pActivity 4.45
- SKA: biochemical pActivity 5.54
- TGR: biochemical pActivity 4.4
